aspartate metabolic process
Gallus gallus, Gene Ontology annotations

The chemical reactions and pathways involving aspartate, the anion derived from aspartic acid, 2-aminobutanedioic acid.

Identifier: GO:0006531
Synonyms: aspartate metabolism
Parent terms: is a amino acid metabolic process; is a dicarboxylic acid metabolic process
Child terms with annotated genes: L-aspartate biosynthetic process (2); L-aspartate catabolic process (3)
Aspect: biological process
Evidence codes: IDA direct assay; IEA electronic annotation; ISS sequence or structural similarity

Genes annotated directly (4):
- ASPA (aspartoacylase): involved in, IEA
- BLOC1S6 (biogenesis of lysosomal organelles complex 1 subunit 6): involved in, IEA
- GOT1 (glutamic-oxaloacetic transaminase 1): involved in, ISS; IEA
- GOT2 (glutamic-oxaloacetic transaminase 2): involved in, IDA PMID:8665890

Further genes annotated to more specific terms (1):
ASS1
